Organism: Mus musculus (genes given as human orthologs)
Source: Harmonizome dataset MPO Gene-Phenotype Associations
Set type: phenotype
Association: gene-phenotype associations from phenotyping studies of knockout mice
Measurement: association by various assays depending on phenotype

Genes (638):
AAAS, ABCA1, ABCG5, ACHE, ACOX1, ACVR2A, ADAD1, ADAM1A, ADAMTS2, ADCY10, ADRA1B, ADRM1, AFF1, AFF4, AFP, AGFG1, AGPS, AGTPBP1, AIRE, AK7, AKAP12, AKAP4, AKAP9, AKR1A1, AMBP,
AMHR2, ANK1, ANTXR1, ANTXR2, AP3B1, AP3D1, APAF1, AQP2, AR, ARHGDIA, ARID5B, ARL6, ARNT, ASZ1, ATF4, ATM, ATP1A4, ATP2B2, ATP2B4, ATP7A, ATXN7, B4GALNT1, BAX, BBIP1, BBS1,
BBS2, BBS4, BCL2L1, BCL2L2, BDNF, BICC1, BMAL1, BMP8B, BMPR1B, BOLL, BRCA1, BRCA2, BRDT, BRWD1, BSCL2, BSG, BUB1B, CACNA2D2, CACNB4, CACNG2, CADM1, CALR3, CAMK2G, CAMK4, CAPZA3,
CATSPER1, CATSPER2, CATSPER3, CATSPER4, CATSPERD, CBS, CBX3, CBY1, CCDC159, CCDC169-SOHLH2, CCNA1, CCNB1IP1, CCND2, CCNE2, CD9, CDC20, CDC25B, CDK16, CDK2, CDK4, CDK5RAP2, CDKN1B, CDKN1C, CDKN2A, CDO1,
CEBPB, CELF1, CEP290, CEP41, CFTR, CGA, CHD5, CIB1, CIMAP3, CKS2, CLCN1, CLCN2, CLDN11, CLGN, CLPP, CNBD2, CNOT7, CNPY4, COL4A1, CPE, CPEB1, CPLX1, CREM, CRTC1, CSNK2A2,
CSTF2T, CUL4A, CYP11B2, CYP19A1, CYP27B1, DAB1, DACT1, DAZ2, DAZAP1, DDR2, DDX25, DDX4, DERL2, DGKA, DHCR24, DHH, DICER1, DLGAP5, DMC1, DMD, DMRT1, DMRTC2, DNAH1, DND1, DNMT1,
DNMT3L, DPCD, DPPA3, DPY19L2, DRC5, DUOX2, DYNC1H1, DYNLRB2, DYNLT2, DYNLT2B, EDA, EFEMP1, EFNB2, EGR1, EGR4, EHD1, EIF4H, ELK1, ELOVL2, ELOVL5, EN1, ENO4, ENTPD5, EPB41L2, EPHA1,
ERCC1, ESR1, ESR2, ETV4, ETV5, EVC, EVX2, EWSR1, EXO1, EYA1, EYA4, FADS2, FAM91A1, FANCC, FANCD2, FANCG, FANCL, FBXO47, FBXO7, FETUB, FGA, FGF23, FGFR3, FGG, FIGLA,
FKBP4, FKBP6, FMN1, FNDC3A, FOXI1, FOXJ1, FOXL2, FOXN1, FOXO3, FOXP3, FSHB, FSHR, FUS, FZD1, FZD4, GADD45G, GAL3ST1, GALNT3, GALNTL5, GAMT, GAPDHS, GATM, GBA2, GDF7, GDF9,
GFUS, GGT1, GHR, GJA1, GJA4, GLRA1, GNAO1, GNPAT, GNRHR, GOLGA3, GOPC, GPX4, GRID2, GRM1, GSX1, GTF2A1, GTSF1, GUSB, H1-7, H3-3A, HBS1L, HCN2, HERC2, HFM1, HIP1,
HJV, HK1, HMGA1, HMGA2, HMOX1, HNF1A, HORMAD1, HORMAD2, HOXA10, HOXA11, HOXA13, HOXD11, HOXD13, HR, HSD17B4, HSF1, HSP90AA1, HSPA2, HSPA4, HYDIN, IGF1, IGF2R, IL11RA, IL6ST, IMMP2L,
ING2, INHA, INHBA, INPP5B, INSL3, INSL5, INSL6, IP6K1, IRS2, IZUMO1, JAG2, JAM3, JUND, KATNAL1, KATNB1, KCNJ6, KCNN2, KCNU1, KDM1B, KDM3A, KHDRBS1, KIF18A, KIF19, KISS1, KISS1R,
KIT, KITLG, KL, KLF3, KLHL10, KMT2C, KMT2E, KPNA6, KRT8, L1CAM, LARGE1, LATS1, LBR, LDHC, LEP, LEPR, LFNG, LGR4, LHB, LHCGR, LHFPL2, LHX3, LHX9, LIF, LIPE,
LMNA, LMTK2, LMX1A, LNPK, LOC101929327, LPIN1, LRP8, LSR, M1AP, MAB21L1, MAD2L2, MAEL, MAN2A2, MAP2, MAP3K4, MAP7, MAPK8IP2, MARF1, MARK2, MCM8, MCM9, MCPH1, MDC1, MECP2, MEI1,
MEIG1, MEIOB, MGAT2, MIR9-3, MITF, MKKS, MLH1, MLH3, MMEL1, MMP14, MNS1, MORC1, MOS, MOV10L1, MPZ, MSH4, MSH5, MTA2, MYBL1, MYO7A, NANOS2, NANOS3, NBN, NCOA5, NCOA6,
NDC1, NECTIN2, NECTIN3, NEIL1, NEK1, NEURL1, NFIA, NHLH2, NLRP5, NOBOX, NOS1, NOTCH3, NPC1, NPEPPS, NPHP1, NPHP4, NPR2, NR0B1, NR5A1, NRIP1, NSUN2, NTF3, NUP210L, NXF2, NXPH1,
OAZ3, OCA2, OCLN, ODF1, ODF2, OOEP, P2RX1, PABPC1L, PABPN1L, PADI6, PAFAH1B1, PAFAH1B2, PAIP2, PANK2, PAPOLB, PATZ1, PAX8, PCNA, PCYT1B, PDE3A, PDILT, PEX3, PEX7, PFDN5, PGAP1,
PGK2, PGM3, PGR, PI4K2A, PICK1, PIWIL1, PIWIL2, PKD1, PLA2G6, PLCD4, PLD6, PLEKHA1, PLIN2, PMS2, POMGNT1, POMK, POR, PORCN, POSTN, POU1F1, PPARGC1A, PPM1D, PPP1CC, PPP1R13L, PRDM14,
PRDM9, PRKACA, PRKAR1A, PRKRA, PRL, PRLR, PRM1, PRM2, PRND, PRNP, PROP1, PRSS37, PSEN1, PSMC3IP, PTCH1, PTDSS2, PTGS2, PTH2, PTPN6, PTPRJ, PTX3, RABL2A, RAD21L1, RAD23B, RAD51C,
RANBP1, RANBP9, RARA, RARG, RBM5, REC8, RELN, RET, RIMBP3, RNF17, RNF41, RNF8, RORB, ROS1, RPS6KA3, RSPH1, RTP1, RTP2, RUNX1T1, RXFP2, RXRB, SAFB, SAMD4A, SBF1, SCARB1,
SCMH1, SEPTIN10, SEPTIN12, SEPTIN4, SERPINA5, SERPINE2, SGMS1, SGO2, SGPL1, SH3PXD2B, SHARPIN, SIAH1, SIRT1, SIRT6, SIX5, SLC12A2, SLC12A6, SLC19A2, SLC25A31, SLC26A8, SLC45A2, SLC4A2, SLC9A3, SLC9A8, SLC9C1,
SMARCA2, SMC1B, SMCP, SMS, SMTN, SNAI2, SNAP25, SOD1, SOX3, SP4, SPACA1, SPAG16, SPAG6, SPAST, SPATA22, SPEF2, SPEM1, SPMAP2, SPO11, SPTA1, SPTB, SPTBN4, SRC, SRY, SS18L1,
STAM, STK11, STK36, STX2, STYX, SUN1, SYCE1, SYCE2, SYCE3, SYCP1, SYCP2, SYCP3, SYT2, TAF4B, TALDO1, TARBP2, TASP1, TBC1D20, TBPL1, TBPL2, TBXT, TCF3, TDRD1, TDRD5, TDRD6,
TDRD7, TDRD9, TDRKH, TEKT2, TERB1, TERC, TEX101, TEX12, TEX14, TEX15, TGFB1, TIAL1, TLR6, TMF1, TMPRSS6, TNFAIP6, TNP1, TNP2, TP73, TPGS1, TPST2, TRAF3IP2, TRIP13, TSC22D3, TSHR,
TSSK6, TTLL1, TTPA, TYR, TYRP1, UBB, UBE2A, UBE2B, UBR2, UNC5C, USP1, USP14, USP42, UTP14C, VANGL2, VDAC3, VDR, VEGFA, VPS54, VRK1, VSX2, WHRN, WNT7A, WT1, YBX2,
YBX3, ZAR1, ZBTB16, ZC3HC1, ZEB1, ZFP36L2, ZGLP1, ZNF143, ZNF148, ZNF384, ZP2, ZP3, ZPBP

Gene set: infertility
Inability to reproduce after a specified period of unprotected intercourse. Reproductive sterility is permanent infertility. (Experimental Factor Ontology, EFO_0000545)
Link: http://www.informatics.jax.org/searches/Phat.cgi?id=MP:0001924
